Organism: Homo sapiens
Source: Harmonizome dataset GeneSigDB Published Gene Signatures
Set type: PubMedID
Association: gene-PubMedID associations by PubMedID of publication reporting gene signature
Measurement: association by data aggregation

Genes (47):
SALL1, IL24, FGF13, COL4A3, PCSK6, MXRA5, EPHA4, PSG9, BDKRB1, FGF7, ERBB3, MME, TLE4, FBN2, IL11, USP42, NRP2, NOX4, BMP2, PTPRD, TNFRSF6B, PRDX2, GRIK2, RB1, TWIST1,
ST6GALNAC5, SYNE2, FOXF2, EFS, MECOM, RGCC, LHX9, ACVR1B, NLGN4Y, RSPO3, EDNRB, GPC4, CDC14A, NR4A1, LRP2, COL12A1, LAMA1, GAS7, MFAP4, EPHA5, MDK, EGF

Set: 20096135-Table3
Study: PMID:20096135
Link: http://genesigdb.org/genesigdb/signaturedetail.jsp?signatureId=20096135-Table3
